GO term: regulation of presynapse organization
Species: Bos taurus
Database: Gene Ontology annotations
Description: Any process that modulates the physical form of a presynapse.
Identifier: GO:0099174
Synonyms: regulation of presynapse organisation; regulation of presynapse structure
Parent terms: is a regulation of synapse organization
Regulates: regulates presynapse organization
Child terms with annotated genes: regulation of presynapse assembly (14); regulation of terminal button organization (1)
Aspect: biological process
Evidence codes: IEA electronic annotation

Genes annotated directly (1):
- CACNA2D3 (calcium voltage-gated channel auxiliary subunit alpha2delta 3): involved in, IEA

Further genes annotated to more specific terms (15):
MDGA1, VPS35, IL1RAP, LRFN4, IL1RAPL2, SLITRK3, SNCA, LRFN5, CBLN1, LRRC4B, EIF4G1, GPC4, SLITRK1, NTNG2, LRRTM3
